Organism: Pseudomonas aeruginosa PAO1
Source: Gene Ontology annotations
Aspect: molecular function
Evidence codes: IDA direct assay; IEA electronic annotation

Genes annotated directly (1):
- pagL (lipid A 3-O-deacylase): enables, IDA PMID:15611102; IDA PMID:16352835; IDA PMID:16632613; IEA

GO term: acyloxyacyl hydrolase activity
Catalysis of the reaction: 3-(acyloxy)acyl group of bacterial toxin = 3-hydroxyacyl group of bacterial toxin + a fatty acid.
Identifier: GO:0050528
Parent terms: is a carboxylic ester hydrolase activity
